positive regulation of nucleic acid-templated transcription (GO:1903508)
Caenorhabditis elegans, WormEnrichr library Coexpression Predicted GO Biological Process 2018

Set type: genes predicted for the term from their co-expression with genes already linked to it

Genes (93):
- aat-3 (Large neutral amino acids transporter small subunit 1)
- afd-1 (Afadin;FHA domain-containing protein;PDZ domain-containing protein)
- alg-2 (Protein argonaute-1)
- cam-1 (Tyrosine-protein kinase receptor cam-1)
- cbp-1 (Protein cbp-1)
- cdc-25.2 (M-phase inducer phosphatase;M-phase inducer phosphatase cdc-25.2)
- ceh-6 (Homeobox protein ceh-6)
- cgef-1 (DH domain-containing protein)
- chd-3 (Chromodomain-helicase-DNA-binding protein 3 homolog)
- cls-3 (Protein CLASP-3)
- cnt-2 (Arf-GAP with ANK repeat and PH domain-containing protein cnt-2)
- coh-1 (Rad21/Rec8-like protein C-terminal eukaryotic domain-containing protein;Rad21_Rec8 domain-containing protein)
- crb-1 (uncharacterized protein)
- daf-1 (Cell surface receptor daf-1)
- daf-19 (RFX-like transcription factor daf-19)
- daf-3 (Smad protein daf-3)
- dgn-1 (Dystroglycan 1)
- dlg-1 (Disks large homolog 1)
- dpy-22 (Mediator of RNA polymerase II transcription subunit 12)
- dsh-1 (DiSHevelled related)
- dyb-1 (Dystrobrevin-1)
- ebax-1 (SWIM-type domain-containing protein)
- efn-4 (Ephrin-4)
- egl-30 (Guanine nucleotide-binding protein subunit alpha)
- egl-46 (Transcription factor egl-46)
- elks-1 (ELKS/RAB6-interacting/CAST family member 2)
- eya-1 (Protein phosphatase eya-1)
- F14B4.1 (EGF-like domain-containing protein)
- F47G4.4 (WD_REPEATS_REGION domain-containing protein)
- ftt-2 (14-3-3 domain-containing protein;14-3-3-like protein 2)
- gei-4 (BZIP domain-containing protein)
- grdn-1 (Girdin homolog)
- hbl-1 (C2H2-type domain-containing protein;Hunchback-like protein)
- hst-3.2 (Sulfotransferase domain-containing protein)
- jac-1 (Fibronectin type-III domain-containing protein;Juxtamembrane domain-associated catenin)
- jmjd-2 (Lysine-specific demethylase 4)
- jmjd-3.1 (JmjC domain-containing protein;Lysine-specific demethylase jmjd-3.1)
- kal-1 (WAP-type 'four-disulfide core)
- ldb-1 (LIM domain-binding protein 1;LIM interaction domain-containing protein)
- let-526 (ARID domain-containing protein)
- lgl-1 (Lethal giant larvae homologue 2 domain-containing protein)
- lin-17 (Frizzled-4)
- lin-59 (putative histone-lysine N-methyltransferase lin-59)
- lin-66 (GATA-type domain-containing protein)
- lit-1 (Serine/threonine kinase NLK)
- lrch-1 (Calponin-homology (CH) domain-containing protein)
- mab-20 (Semaphorin-2A)
- madd-2 (E3 ubiquitin-protein ligase TRIM9)
- magi-1 (Guanylate kinase;Membrane-associated guanylate kinase, WW and PDZ domain-containing protein 2;PDZ domain-containing protein)
- mbk-2 (Dual specificity tyrosine-phosphorylation-regulated kinase mbk-2)
- mec-8 (RRM domain-containing protein)
- mig-10 (Abnormal cell migration protein 10)
- nhr-25 (Nuclear hormone receptor family member nhr-25)
- nphp-4 (uncharacterized protein)
- nsy-1 (Mitogen-activated protein kinase kinase kinase nsy-1;mitogen-activated protein kinase kinase kinase)
- nurf-1 (Bromo domain-containing protein;Bromodomain-containing protein;DDT domain-containing protein;Nucleosome-remodeling factor subunit NURF301;Nucleosome-remodeling factor subunit NURF301-like)
- pha-4 (Defective pharyngeal development protein 4)
- pkn-1 (protein kinase C)
- plx-2 (Plexin-2)
- ptp-3 (Tyrosine-protein phosphatase Lar-like;protein-tyrosine-phosphatase)
- rabr-1 (RAB family)
- sax-3 (Protein sax-3)
- sdn-1 (Syndecan;putative syndecan)
- sea-2 (Signal element on autosome protein 2)
- set-16 (PHD-type domain-containing protein)
- sma-9 (Transcription factor sma-9)
- sop-2 (Polycomb protein sop-2;SAM domain-containing protein)
- sor-1 (Sop-2-related protein 1)
- spat-3 (E3 ubiquitin-protein ligase RING2 homolog spat-3)
- spc-1 (Spectrin alpha chain)
- sup-12 (RRM domain-containing protein)
- sup-26 (RRM domain-containing protein)
- sup-37 (C2H2-type domain-containing protein)
- sur-2 (Mediator of RNA polymerase II transcription subunit 23)
- syd-2 (Liprin-alpha)
- syg-2 (Nephrin;Synaptogenesis protein syg-2)
- tbx-2 (T-box protein 2)
- ten-1 (EGF-like domain-containing protein;Teneurin-1;Tox-GHH domain-containing protein)
- tlp-1 (Zinc finger protein tlp-1)
- toca-1 (Transducer of Cdc42-dependent actin assembly protein 1 homolog)
- tol-1 (TIR domain-containing protein)
- ttx-1 (Homeobox protein ttx-1)
- unc-34 (VASP tetramerization domain-containing protein;VASP_tetra domain-containing protein;WH1 domain-containing protein)
- unc-51 (Serine/threonine-protein kinase unc-51)
- unc-73 (CRAL-TRIO domain-containing protein;DH domain-containing protein;Rho guanine nucleotide exchange factor 26;Triple functional domain protein)
- unc-84 (Nuclear migration and anchoring protein unc-84)
- vab-1 (Ephrin receptor 1)
- vab-3 (Paired box protein 6 homolog)
- vav-1 (Protein vav;Protein vav-1)
- wnk-1 (Serine/threonine-protein kinase WNK)
- zag-1 (Zinc finger E-box-binding homeobox protein zag-1)
- zfp-1 (Zinc finger protein zfp-1)
- zoo-1 (Tight junction protein ZO-1)
